GO term: homeostasis of number of cells
Species: Sus scrofa
Database: Gene Ontology annotations
Description: Any biological process involved in the maintenance of the steady-state number of cells within a population of cells.
Identifier: GO:0048872
Synonyms: cell population homeostasis; homeostasis of cell number
Parent terms: is a multicellular organismal-level homeostasis
Child terms with annotated genes: leukocyte homeostasis (24); myeloid cell homeostasis (59); intestinal stem cell homeostasis (3); homeostasis of number of cells within a tissue (5); host-mediated modulation of intestinal microbiota composition (4); hematopoietic stem cell homeostasis (4)
Aspect: biological process
Evidence codes: IEA electronic annotation

Genes annotated directly (1):
- VPS54 (VPS54 subunit of GARP complex): involved in, IEA

Further genes annotated to more specific terms (92):
- A0A287BS91
- ABCB10 (ATP binding cassette subfamily B member 10)
- AHSP (alpha hemoglobin stabilizing protein)
- ALAS2 (5'-aminolevulinate synthase 2)
- ANXA1 (annexin A1)
- ATP5IF1 (ATP synthase inhibitory factor subunit 1)
- CASP3 (caspase 3)
- CCN3 (cellular communication network factor 3)
- CDIN1 (CDAN1 interacting nuclease 1)
- CEBPG (CCAAT enhancer binding protein gamma)
- CX3CR1 (C-X3-C motif chemokine receptor 1)
- DMTN (dematin actin binding protein)
- DOCK10 (dedicator of cytokinesis 10)
- DYRK3 (dual specificity tyrosine phosphorylation regulated kinase 3)
- EPO (erythropoietin)
- F1RII5
- F2R (coagulation factor II thrombin receptor)
- FAS (Fas cell surface death receptor)
- FLVCR1 (FLVCR choline and heme transporter 1)
- FOXN1 (forkhead box N1)
- GAPT (GRB2 binding adaptor protein, transmembrane)
- GATA1 (GATA binding protein 1)
- GPR15LG (G protein-coupled receptor 15 ligand)
- GPR183 (G protein-coupled receptor 183)
- HBA
- HBB (hemoglobin, beta)
- HBE1 (hemoglobin subunit epsilon 1)
- HBM (hemoglobin subunit mu)
- HBQ1 (hemoglobin subunit theta 1)
- HBZ (hemoglobin subunit zeta)
- HCLS1 (hematopoietic cell-specific Lyn substrate 1)
- HMGB1 (high mobility group box 1)
- HMOX1 (heme oxygenase 1)
- HSPA9 (heat shock protein family A (Hsp70) member 9)
- IKZF1 (IKAROS family zinc finger 1)
- IL6 (interleukin 6)
- JAK2 (Janus kinase 2)
- KCNQ1 (potassium voltage-gated channel subfamily Q member 1)
- KIT (KIT proto-oncogene, receptor tyrosine kinase)
- KMT2E (lysine methyltransferase 2E (inactive))
- LOC110259958 (hemoglobin subunit alpha)
- LPCAT3 (lysophosphatidylcholine acyltransferase 3)
- LRRC19 (leucine rich repeat containing 19)
- LYAR (Ly1 antibody reactive)
- MED1 (mediator complex subunit 1)
- MEF2C (myocyte enhancer factor 2C)
- MFHAS1 (multifunctional ROCO family signaling regulator 1)
- MIMS2 (mitochondrial inner membrane scaffold 2)
- MPIG6B (megakaryocyte and platelet inhibitory receptor G6b)
- NEMP1 (nuclear envelope integral membrane protein 1)
- NFKBIZ (NFKB inhibitor zeta)
- NLRP6 (NLR family pyrin domain containing 6)
- NOTCH1 (notch receptor 1)
- P02009
- P04246
- PACS1 (phosphofurin acidic cluster sorting protein 1)
- PLEK2 (pleckstrin 2)
- PPP2CA (protein phosphatase 2 catalytic subunit alpha)
- PPP2R1A (protein phosphatase 2 scaffold subunit Aalpha)
- RACGAP1 (Rac GTPase activating protein 1)
- RCOR1 (REST corepressor 1)
- RIPK3 (receptor interacting serine/threonine kinase 3)
- RPS14 (ribosomal protein S14)
- SELENOW (selenoprotein W)
- SH2B3 (SH2B adaptor protein 3)
- SIT1 (signaling threshold regulating transmembrane adaptor 1)
- SLC15A4 (solute carrier family 15 member 4)
- SLC1A5 (solute carrier family 1 member 5)
- SLC25A38 (solute carrier family 25 member 38)
- SLC25A5 (solute carrier family 25 member 5)
- SMIM1 (small integral membrane protein 1)
- SOD1 (superoxide dismutase 1)
- SOX9 (SRY-box transcription factor 9)
- ST6GALNAC1 (ST6 N-acetylgalactosaminide alpha-2,6-sialyltransferase 1)
- STAT5A (signal transducer and activator of transcription 5A)
- STAT5B (signal transducer and activator of transcription 5B)
- TAL1 (TAL bHLH transcription factor 1, erythroid differentiation factor)
- TENT4B (terminal nucleotidyltransferase 4B)
- TMEM63B (transmembrane protein 63B)
- TNFAIP3 (TNF alpha induced protein 3)
- TNFRSF13B (TNF receptor superfamily member 13B)
- TNFSF13 (TNF superfamily member 13)
- TSPO2 (translocator protein 2)
- UBAP2 (ubiquitin associated protein 2)
- UBAP2L (ubiquitin associated protein 2 like)
- UFL1 (UFM1 specific ligase 1)
- XIAP (X-linked inhibitor of apoptosis)
- XKR8 (XK related 8)
- ZBTB7A (zinc finger and BTB domain containing 7A)
- ZC3H8 (zinc finger CCCH-type containing 8)
- ZFPM1 (zinc finger protein, FOG family member 1)
- ZNHIT1 (zinc finger HIT-type containing 1)
